# wound healing

Organism: Homo sapiens
Source: Harmonizome dataset GO Biological Process Annotations 2023
Set type: biological process
Association: gene-biological process associations from curated gene annotations
Measurement: association by literature curation

The series of events that restore integrity to a damaged tissue, following an injury. (Gene Ontology, GO_0042060)

Genes (81):
ALOX15, ANXA6, ARL8B, C6orf89, CFLAR, CHMP1A, CHMP1B, CHMP2A, CHMP2B, CHMP3, CHMP4A, CHMP4C, CHMP5, CHMP6, CHMP7, CLDN1, COL3A1, CORO1B, DCBLD2, DSP, DST, EPB41L4B, EPPK1, ERBB2, ERBB3,
EREG, EVPL, FGF1, FGF10, FGF2, FZD7, GATA4, HMOX1, HPSE, IGF1, INS, ITGB3, JAML, KRT6A, LACRT, LRG1, MACF1, MIA3, MMP12, MYH9, MYOF, MYOZ1, NF1, NOG, NRG1,
ODAM, PAK1, PDGFA, PDGFRA, PLEC, PLPP3, POFUT3, PPL, PPP3CA, PRCP, RAB3A, RAF1, SCARB1, SFTA3, SLC11A1, SMAD3, SMPD1, SPRR3, SRF, SYT11, SYT7, SYTL4, TGFB2, TGFBR1, TPM1,
TRIM72, TSKU, VPS4A, VPS4B, WNT5A, WNT7A

Link: http://amigo.geneontology.org/amigo/term/GO_0042060
